PMC6594622 F5
Homo sapiens, Enrichr library PFOCR Pathways 2023

Study: PMC6594622
Set type: genes read from a pathway figure of a published paper
Resource: https://pfocr.wikipathways.org/

Genes (18):
- BIRC3 (baculoviral IAP repeat containing 3)
- BMX (BMX non-receptor tyrosine kinase)
- BTK (Bruton tyrosine kinase)
- CCL8 (C-C motif chemokine ligand 8)
- CD70 (CD70 molecule)
- CLIC4 (CLIC family member 4)
- CXCL11 (C-X-C motif chemokine ligand 11)
- CXCL9 (C-X-C motif chemokine ligand 9)
- IL1A (interleukin 1 alpha)
- ITK (IL2 inducible T cell kinase)
- MAP2K3 (mitogen-activated protein kinase kinase 3)
- TEC (tec protein tyrosine kinase)
- TLR6 (toll like receptor 6)
- TNF (tumor necrosis factor)
- TNFAIP3 (TNF alpha induced protein 3)
- TNFSF10 (TNF superfamily member 10)
- TRAF1 (TNF receptor associated factor 1)
- TXK (TXK tyrosine kinase)
